Phenotype: absent intraorbital lacrimal gland
Species: Mus musculus
Database: Mouse Genome Informatics, Mammalian Phenotype annotations of single-gene genotypes
Description: absence of the small intra-orbital lacrimal gland that, in mice, is normally located superficially at the lateral canthus, where both the lacrimal gland and Harderian gland ducts open
Identifier: MP:0014153
Synonyms: absent intra-orbital lachrymal gland; absent intra-orbital lacrimal gland; absent intraorbital lachrymal gland
Parent terms: is a abnormal intraorbital lacrimal gland morphology

Genes whose perturbation gives this phenotype (1):
- Foxc1 (forkhead box C1): Foxc1<tm1Blh>/Foxc1<tm1Blh> PMID:16470615
